Set: 14-3-3
Species: Homo sapiens
Database: Harmonizome dataset Phosphosite Textmining Biological Term Annotations
Set type: biological term
Association: protein-biological term associations by occurrence of biological term in abstracts of publications describing phosphosite on protein
Measurement: association by text-mining

Genes (252):
AANAT, ABL1, ACIN1, ADAM22, AK7, AKAP13, AKT1, AKT1S1, AKT3, ANKRD6, APAF1, APP, ARAF, ARHGAP22, ARHGEF2, ARHGEF7, ATP1A1, ATXN1, BAD, BAIAP2, BCL2L11, BCR, BECN1, BLNK, BRAF,
BSN, BTK, CACNA1B, CALU, CAMK1, CAMK2A, CAMK2G, CAMKK1, CASR, CBL, CBY1, CDC25A, CDC25B, CDC25C, CDCA7, CDK1, CDK11B, CDK16, CDK2, CDKN1B, CFL1, CHEK1, CHEK2, CIC, COP1,
CPAP, CREB1, CRKL, CRTC2, CSF2RB, CSNK1A1, CTBP1, CTNNB1, CTTN, DAB2IP, DACT1, DBNL, DNAJC5, DYRK1A, EDC3, EIF2S1, ELAVL1, ESR1, ETV1, EXO1, FBXO4, FGFR1, FGFR2, FOXO1, FOXO3,
FOXO4, GAB2, GEM, GFAP, GJA1, GP1BA, GP1BB, GPR15, GPSM2, GPSM3, GRB10, GRIK2, GRIN2C, GSK3B, H3C1, HDAC4, HDAC5, HDAC7, HDAC9, HJURP, HMGN1, HSF1, HSP90AB1, HSPB1, HSPB6,
IL9R, IRS1, IRS2, ISCU, ITGA4, ITGAL, ITGB2, JUN, KCNH2, KCNK18, KCNK3, KCNK9, KHSRP, KIF23, KLC2, KRT17, KRT18, KRT6C, KRT8, KSR1, LATS2, LCP2, LIMK1, LRRK2, MAP2K1,
MAP3K11, MAP3K2, MAP3K3, MAP3K5, MAP3K6, MAPK1, MAPK10, MAPK14, MAPK3, MAPK7, MAPK8, MAPKAPK2, MARK2, MDM4, MEX3B, MFF, MITF, MLXIPL, MST1R, MTOR, MUC1, MYLK2, NCF1, NCOR1, NEDD4L,
NF1, NOXA1, NR3C1, NR4A1, NRIP1, NUMB, NUMBL, PAH, PAK4, PARD3, PARD3B, PDC, PDE3A, PDE3B, PDPK1, PFKFB2, PI4KB, PIK3R1, PITPNC1, PLEKHG5, PLK1, POLR2A, PPP1R12A, PPP1R12C, PPP2R5D,
PRKAA1, PRKCE, PRKCI, PRKCZ, PRKD1, PRLR, PRPF19, PTPN3, RAC1, RAF1, RALGAPA2, RAP1GAP2, RASSF1, REEP4, REM1, REM2, RGS18, RGS3, RGS7, RICTOR, RIMS1, RIN1, RMDN3, RND3, RNF11,
RPS6, RPS6KA1, RPS6KB1, RPTOR, RRAD, SAMD4B, SAMSN1, SFN, SH3BP2, SH3BP4, SIK1, SIK2, SIK3, SLC9A1, SLITRK1, SNAI1, SNCAIP, SOS1, SPTAN1, SRPK2, SSH1, STAR, STRAP, SVIL, SYK,
TBC1D1, TBC1D4, TCF3, TFEB, TGM2, TH, THOP1, TIAM1, TP53, TPH2, TRIM32, TSC2, ULK1, UPF1, USP8, VASP, WWTR1, YAP1, YWHAB, YWHAE, YWHAG, YWHAH, YWHAQ, YWHAZ, ZFP36,
ZFP36L1, ZNF622
